ST074946
Homo sapiens, Probes & Drugs

Targets (16):
- AMPC: biochemical pActivity 6.2
- APAF1 (apoptotic peptidase activating factor 1): biochemical pActivity 5.86
- BLM (BLM RecQ like helicase): biochemical pActivity 4.75
- CASP6 (caspase 6): biochemical pActivity 5.97
- DNAB: biochemical pActivity 5.46
- FBXO3 (F-box protein 3): biochemical pActivity 5.8
- FFP: biochemical pActivity 4.35
- GALK1 (galactokinase 1): biochemical pActivity 4.58
- KMT2A (lysine methyltransferase 2A): biochemical pActivity 4.4
- MEN1 (menin 1): biochemical pActivity 4.4
- NSD2 (nuclear receptor binding SET domain protein 2): biochemical pActivity 5.25
- PTPN1 (protein tyrosine phosphatase non-receptor type 1): biochemical pActivity 5.24
- RAD51 (RAD51 recombinase): biochemical pActivity 6.53
- RORC (RAR related orphan receptor C): biochemical pActivity 5.1
- SENP8 (SUMO peptidase family member, NEDD8 specific): inhibitor; biochemical pActivity 7.8
- TDP2 (tyrosyl-DNA phosphodiesterase 2): biochemical pActivity 5.89
